microRNA set: GO0060028 convergent extension involved in axis elongation
Species: Homo sapiens
Database: miEAA, miRWalk GO mature

microRNAs (21):
- hsa-let-7b-5p
- hsa-miR-124-3p
- hsa-miR-149-5p
- hsa-miR-15a-5p
- hsa-miR-183-5p
- hsa-miR-185-5p
- hsa-miR-193b-3p
- hsa-miR-218-5p
- hsa-miR-221-3p
- hsa-miR-26b-5p
- hsa-miR-29a-3p
- hsa-miR-30a-5p
- hsa-miR-335-5p
- hsa-miR-423-5p
- hsa-miR-484
- hsa-miR-505-3p
- hsa-miR-505-5p
- hsa-miR-744-5p
- hsa-miR-877-3p
- hsa-miR-92a-3p
- hsa-miR-93-3p
